Banasa dimiata: curated Gene Ontology annotations
Source: UniProt-GOA
Evidence codes: HDA high-throughput direct assay; ISS sequence or structural similarity

extracellular region (cellular component, GO:0005576)
- P86551 (Allatotropin-related peptide): located in, ISS
- P86567 (Tachykinin-related peptide 5): located in, HDA PMID:19084564
- P86566 (Tachykinin-related peptide 4): located in, HDA PMID:19084564
- P86568 (Tachykinin-related peptide 6): located in, HDA PMID:19084564
- P86565 (Tachykinin-related peptide 3): located in, HDA PMID:19084564
- P86564 (Tachykinin-related peptide 2): located in, HDA PMID:19084564
- P86563 (Tachykinin-related peptide 1): located in, HDA PMID:19084564
